GO term: cell tip
Species: Dictyostelium discoideum
Database: Gene Ontology annotations
Description: The region at the end of the longest axis of a cylindrical or elongated cell.
Identifier: GO:0051286
Synonyms: cell end
Parent terms: is a cell pole
Child terms with annotated genes: cell cortex of cell tip (1)
Aspect: cellular component
Evidence codes: IDA direct assay

Genes annotated directly (1):
- corA (WD-40 repeat-containing protein): located in, IDA PMID:8380174

Further genes annotated to more specific terms (1):
pten
